Gene set: YY1 (mouse)
Species: Mus musculus
Database: Enrichr library TRANSFAC and JASPAR PWMs
Set type: genes with a predicted binding motif of a transcription factor near the promoter
Resource: http://jaspar.genereg.net/html/DOWNLOAD/

Genes (1700):
1110065P20Rik, 1700011L22Rik, 1700018B08Rik, 1700067K01Rik, 1810014F10RIK, Septin2, 2310022A10Rik, 2310022B05Rik, 2310061I04Rik, 2510009E07Rik, 2810408A11Rik, Septin3, 4831426I19RIK, 4933427D06Rik, 5730507C01Rik, 9430038I01Rik, AA986860, Aamdc, Abat, Abcb6, Abcc12, Abcc4, Abcd4, Abcg1, Abhd16a,
Abhd18, Abhd5, Ace, Aco1, Acod1, Acot4, Acot7, Acsl6, Acsm4, Actl10, Actr1b, Actr3, Actr5, Acyp2, Adam11, Adam17, Adam22, Adamts13, Adamts15, Adarb1, Adgra2, Adh6a, Adipor1, Adnp, Adora1,
Adora3, Adra2b, AF251705, Afg3l1, Agfg1, Ago2, Agpat2, Agrn, Agxt2, AI480653, AI836003, AI837181, Aif1, Ajm1, AK129341, Ak3, Ak4, Akap11, Akip1, Akr1cl, Akt1, Akt2, Alas1, Aldh1a2, Aldh4a1,
Alox12b, Amfr, Angptl8, Ankrd13b, Ankrd46, Anks3, Ankub1, Anln, Ano9, Aoc1l1, Aoc1l2, Ap1s2, Ap5b1, Apba3, Apbb2, Apc, Apoa4, Apoc1, Apoe, Apol9b, Apold1, Apom, Apon, Aqp2, Aqp5,
Aqr, Areg, Arfgap2, Arfgef1, Arfip2, Arhgap1, Arhgap23, Arhgap25, Arhgef28, Arhgef40, Arid4a, Arl6ip4, Armc7, Arnt, Arrdc1, Asap2, Asb1, Ash2l, Asic2, Asl, Asxl2, Atf4, Atf6b, Atg12, Atg16l1,
Atg4b, Atosb, Atp13a2, Atp2a2, Atp2b1, Atp2c1, Atp4a, Atp5f1d, Atp5f1e, Atp5po, Atp6ap1, Atp6v0c, Atxn10, Atxn1l, Atxn7l1, AU040320, Auh, Aup1, Aven, AW554918, Axin2, Aym1, B3gnt6, B4galnt1, Baalc,
Bad, Bag2, Baiap2, Bbof1, BC005537, BC013529, BC018507, BC027231, BC037034, BC051142, BC067068, BC096441, Bcdin3d, Bcl7b, Bcl7c, Bdkrb1, Bglap2, Birc6, Bltp3a, Bmf, Bmp8a, Bola2, Boll, Bop1, Bpifa6,
Bptf, Braf, Brwd3, Bscl2, Bsdc1, Bsn, Btbd18, Btbd2, Btbd6, Btd, Btg1, C1qtnf4, C77370, Cabin1, Cables2, Cabp4, Cabp7, Cacna1s, Cacna2d1, Cacna2d3, Cacng5, Calhm2, Calr3, Camk2d, Capn11,
Capn8, Capns2, Carm1, Carmil1, Casd1, Casp9, Catip, Catsperg1, Cbarp, Cbx3, Ccar1, Ccar2, Ccdc117, Ccdc121rt2, Ccdc124, Ccdc125, Ccdc137, Ccdc148, Ccdc163, Ccdc167, Ccdc183, Ccdc3, Ccdc43, Ccdc71, Ccdc71l,
Ccdc7a, Ccdc7b, Ccdc8, Ccdc92, Ccm2, Ccnk, Cct6a, Cd151, Cd160, Cd2, Cd300a, Cd300c, Cd320, Cd52, Cd9, Cdc14b, Cdc25b, Cdhr5, Cdipt, Cdk5r2, Cdk8, Cdkn2aip, Cdkn2c, Cdnf, Cdx1,
Ceacam9, Cebpd, Celf3, Celsr2, Cemip2, Cend1, Cenpn, Cep43, Cep57, Cep72, Cep95, Cercam, Cers6, Cert1, Ces2f, Cfap184, Cfap206, Cfap298, Cfap410, Cfap97d1, Cgref1, Chd1, Chn2, Chrna3, Ciapin1,
Cimap1c, Cipc, Clasp2, Clca2, Clcn4, Clcn6, Cldn34b2, Clec4g, Clip4, Clk1, Clmb, Cln3, Cln5, Cln6, Clpp, Clptm1, Clptm1l, Clta, Cmbl, Cmc2, Cnbd2, Cnih1, Cnih2, Cnksr1, Cnksr3,
Cnpy1, Cntfr, Cntln, Cog8, Col4a3, Col9a2, Colgalt1, Commd6, Cops6, Cops7a, Cops9, Copz2, Coro2b, Cotl1, Cox19, Cox4i2, Cox5b, Cox8c, Cpap, Cpne8, Cpne9, Crat, Crebbp, Crebl2, Creg1,
Cryab, Cryga, Cryzl1, Csnk1a1, Csnk2a2, Csta3, Ctla4, Ctnna3, Ctnnb1, Ctrc, Cul1, Cul7, Cuta, Cux1, Cux2, Cx3cr1, Cxcl12, Cxxc1, Cyb561d1, Cyb5b, Cyb5d1, Cyct, Cyp2a4, Cyp2a5, Cyp2d10,
Cyp2w1, Cyth3, D430041D05Rik, D630039A03Rik, Daam2, Dab2ip, Dact3, Dagla, Dcaf5, Dcdc2b, Dcp1b, Ddx17, Ddx25, Ddx3x, Ddx4, Ddx6, Dedd, Defb20, Dennd3, Depp1, Derl1, Dgcr2, Dhx37, Dhx38, Diablo,
Dido1, Dip2b, Dis3l, Dis3l2, Disc1, Disp2, Dlg1, Dlg3, Dlg4, Dmac2, Dmc1, Dmgdh, Dnaaf5, Dnah11, Dnajb5, Dnase2b, Dock3, Dohh, Dok3, Dop1b, Dot1l, Dpp3, Dpysl4, Drap1, Drosha,
Dtx2, DUSP13, Dusp28, Dusp3, Dusp7, Dync1i2, Dzip1, E2f6, E4f1, Ears2, Ebf4, Ecel1, Edem3, Eef2, Eefsec, Efcab11, Efcab6, Efhc1, Efna3, Efnb3, Egfl7, Egr1, Ehbp1l1, Eid2b, Eif1ax,
Eif2ak1, Eif2d, Eif4a1, Eif4a3, Eif4e1b, Eif4e3, Eif4enif1, Elac2, Ell, Ell3, Elmo2, Elob, Elovl5, Emb, Emc6, Endog, Eno1b, Entpd5, Ep300, Epc1, Eps15, Eri1, Erich4, Esyt1, Etnk2,
Eva1c, Evx1, Ewsr1, Ezr, F2rl3, Faap100, Fam117a, Fam120b, Fam131b, Fam151a, Fam168b, Fam177a, Fam177a2, Fam217b, Fam228b, Fam229a, Fam47e, Fam72a, Fam76a, Fam76b, Fancf, Fancm, Far1, Fars2, Fasn,
Fau, Fbn2, Fbrsl1, Fbxl14, Fbxl19, Fbxl6, Fbxl8, Fbxl9, Fbxo2, Fbxo28, Fbxo3, Fbxo44, Fbxo5, Fcgrt, Fcnb, Fem1a, Fem1c, Fgd1, Fgf13, Fgf14, Fhad1, Fhl1, Fis1, Fitm1, Fkbp3,
Fkbp5, Fkbp6, Fkrp, Flacc1, Flii, Flywch1, Fmc1, Fn3k, Fndc8, Fnip2, Fnta, Fos, Foxo4, Frat1, Frem1, Fscn1, Ftdc2, Fthl17d, Fthl17e, Fthl17f, Ftl1, Ftl2-ps, Fut4, Fxr2, Fzd9,
Fzr1, Gadd45gip1, Galk1, Galnt10, Galnt3, Galnt4, Galntl6, Galr3, Gan, Gatad1, Gatad2a, Gatc, Gba2, Gclc, Gde1, Gdf1, Gdf15, Get3, Gfra1, Gga3, Ggcx, Ggnbp1, Ggps1, Ghrh, Gigyf2,
Gipc1, Git1, Gja3, Glod4, Glyr1, Gm4987, Gm5464, Gm5820, Gm5878, Gmip, Gnb1, Gnb1l, Gnb5, Gng7, Gorasp1, Gp6, Gpkow, Gpr135, Gpr137, Gpr142, Gpr162, Gpr25, Gpr27, Gpr31c, Gpr62,
Gpr83, Gpsm1, Gpx6, Gramd1b, Grin3b, Grip1, Grwd1, Gsdma, Gse1, Gspt1, Gspt2, Gsto1, Gstt4, Gstz1, Gtf2a1, Gtf3c1, Gtf3c5, Guca2b, H3c11, H3f3b, Hacd2, Hcfc1, Hcfc2, Hck, Hcn4,
Hcrt, Hdac7, Hddc3, Hdhd2, Hdhd5, Hdlbp, Heg1, Hemk2, Henmt1, Hes2, Hes5, Hgs, Hhipl1, Hipk1, Hipk4, Hmgcr, Hmgn2, Hmgxb4, Hnrnpa1l2-ps2, Hnrnpf, Hopx, Hoxa2, Hoxa6, Hoxb13, Hoxb5,
Hoxd1, Hoxd10, Hras, Hrct1, Hsd17b14, Hsf1, Hsp90aa1, Hspa12b, Hspa14, Hspa1l, Hspbp1, Htr1b, Htr4, Htr7, Hvcn1, Dap, Iba57, Ide, Idnk, Ifi211, Ifi35, Ifnl2, Ifnl3, Igbp1, Igf2,
Igf2r, Ihh, Ikbip, Il12rb1, Il17c, Il23r, Il2rb, Il3ra, Ilk, Ilkap, Ing1, Inha, Inpp1, Inpp4a, Inpp5e, Ints5, Ints8, Ip6k1, Iqgap3, Irak1, Irs2, Isca2, Isyna1, Itfg1, Itga2b,
Itga9, Itsn1, Jmjd6, Jmjd7, Jmjd8, Josd2, Jtb, Kars1, Katnb1, Katnip, Kbtbd7, Kcnc4, Kcne2, Kcne5, Kcnip1, Kcnj11, Kcnj9, Kcnk12, Kcnma1, Kcnq5, Kctd3, Kdelr2, Kdm1a, Kdm5a, Kdm5c,
Kdm7a, Kif21b, Kif26b, Kif3a, Kifc2, Kiss1r, Klc2, Klf13, Klhdc3, Klhl11, Klhl24, Mafa, Kmt2a, Kmt2b, Kmt2e, Kndc1, Knstrn, Kptn, Krt1, Krt10, Krt17, Krt39, Krt6a, Krt7, Krt72,
Krt80, Krt81, Krtap1-3, Krtap10-10, Krtap10-20, Krtap10-22, Krtap10-24, Krtap10-31, Krtap10-4, Krtap12-1, Krtap16-1, Krtap19-1, Krtap31-1, Krtap31-2, Krtap4-23, Krtap9-1, Krtap9-20, Krtap9-21, Krtap9-22, Krtap9-3, Lair1, Lat, Lbhd2, Lcn5, Lcn8,
Lcn9, Lcorl, Ldah, Ldhal6b, Ldhc, Leng9, Lfng, Lgals2, Lgi1, Lgr4, Lhpp, Limk2, Lin9, Lingo3, Llgl2, Lman2, Lman2l, LOC100009614, LOC100502921, LOC100502953, LOC100504608, Lrfn3, Lrig1, Lrp1b, Lrpap1,
Lrrc23, Lrrc25, Lrrc27, Lrrc4, Lrrc41, Lrrc47, Lrrc56, Lrrc57, Lrrc72, Lrrc8d, Lrrc8e, Lrriq4, Lrsam1, Lrtm2, Lsm7, Lvrn, Ly6g5b, Ly6g6f, Ly86, Lypd5, Lypla2, Lyrm4, Lysmd4, Lztfl1, Mab21l4,
Maf, Magix, Man2a1, Man2a2, Map1s, Map2k2, Map2k3, Map2k7, Map3k11, Map3k20, Map3k4, Map3k9, Gck, Map7, Map7d1, Map9, Mapkbp1, Mapre1, Mark3, Marveld1, Matn1, Matn2, Mbd3l2, Mboat1, Mcl1,
Mcm7, Mcoln1, Mcub, Mdga2, Meaf6, Mecom, Med12l, Med14, Med30, Med8, Men1, Mepce, Mettl16, Mfn2, Mfsd8, Mgme1, Micall2, Micos13, Mief2, Mios, Mkln1, Mknk2, Mkrn1, Mkrn2, Mllt6,
Mmp14, Mmp24, Morc3, Morn1, Mpdz, Pfn2, Mphosph6, Mpp3, Mpzl1, Mrc2, Mreg, Mri1, Mrm2, Mrm3, Mrpl10, Mrpl14, Mrpl19, Mrpl20, Mrpl22, Mrpl32, Mrpl33, Mrpl36, Mrpl4, Mrpl46, Mrpl47,
Mrpl54, Mrps10, Mrps11, Mrps12, Mrps18a, Mrps18b, Mrs2, Msh3, Msmb, Mta1, Mtcl1, Mtdh, Mthfr, Mthfsd, Mtmr10, Mtmr3, Mtmr9, Muc20, Musk, Mustn1, Mvb12a, Mvd, Mxd4, Mxi1, Myd88,
Myl4, Myl9, Myrip, Mysm1, Mzb1, N4bp2l2, Naa38, Nacc1, Naf1, Nags, Nalf1, Napepld, Nasp, Nav2, Ncapd3, Nccrp1, Ncoa1, Ncoa3, Ncoa4, Ncor1, Ndc1, Drg1, Ndrg3, Ndufa13, Ndufa6,
Ndufaf7, Ndufaf8, Ndufb11, Ndufb2, Ndufb7, Ndufc1, Ndufs3, Ndufs8, Necap1, Nectin1, Nelfa, Neu1, Neurl4, Nf2, Nfasc, Nfatc4, Nrf1, Nfib, Nfu1, Nfx1, Ngef, Ngly1, Niban3, Ninj1, Nip7,
Nipal2, Nipsnap2, Nkain1, Nkx6-2, Nlrc3, Nlrp12, Nlrp3, Nme1, Nme4, Nme6, Nol4l, Nol9, Nomo1, Nop2, Nop56, Nos3, Nova1, Nova2, Npc1l1, Npff, Nphp3, Nr2c2ap, Nr2f1, Tec, Nrbf2,
Nsg1, Ntaq1, Ntmt1, Nubp2, Nudt1, Nudt10, Nudt11, Nudt17, Nudt19, Nudt3, Nudt8, Numbl, Nup188, Nup210, Nup88, Nus1, Nutf2, Nxf2, Oaf, Oas1f, Ociad1, Ocrl, Ocstamp, Odad3, Ola1,
Omp, Onecut3, Or10ab5, Or10ad1, Or10ad1c, Or1j4, Or2a5, Or2ak4, Or2av9, Or2y1d, Or51a6, Or51f23b, Or52b2, Or52h1, Or52i2, Or56a5, Or6f2, Or6z3, Osbp, Osbpl2, Osbpl9, Oser1, Otos, Otud3, Otud4,
Oxct2a, Oxct2b, P2rx7, P3h3, Pacs2, Padi1, Padi6, Pafah1b2, Paip2b, Pakap, Palm, Pank4, Papss2, Parp11, Parp14, Pars2, Parvg, Pbxip1, Pcbd1, Pcbd2, Pcif1, Pcmt1, Pcnx2, Pcnx3, Pcsk6,
Pcyt2, Pdcd4, Pde10a, Pde11a, Pde6a, Pde9a, Pdpk1, Pdx1, Pdzd2, Pdzk1, Pebp4, Per1, Per3, Pex5, Pfkfb2, Pfn1, Pfn3, Pfn4, Pgls, Pgm2, Pgs1, Phf12, Phf14, Phf8, Phkb,
Phox2a, Phyhipl, Pibf1, Pidd1, Pigl, Pign, Pigyl, Pih1d1, Pik3ap1, Pim2, Pink1, Pinlyp, Pip4p1, Pipox, Pithd1, Pkig, Pklr, Pkp3, Pkp4, Pla1a, Pla2g4f, Plaat3, Plbd1, Plch2, Plekha3,
Plekhg3, Plekhm2, Plekhn1, Plin4, Plxnb2, Pnmt, Pnp, Pnpla1, Pofut2, Pofut4, Poglut1, Poli, Poll, Polr1a, Polr2h, Polr2j, Polr3d, Pomk, Pomt2, Pop4, Pou2f1, Pou6f1, Ppa1, Ppfia3, Ppid,
Ppl, Ppm1d, Ppm1g, Ppm1k, Ppm1n, Ppp1cc, Ppp1r10, Ppp1r14a, Ppp1r2, Ppp1r3e, Ppp1r3f, Ppp2r1a, Ppp2r2a, Ppp2r2b, Ppp2r3a, Ppp2r3d, Ppp3r1, Pprc1, Praf2, Pramel7, Prdm12, Prex2, Mbp, Prkaca, Prkcsh,
Prmt5, Prom1, Prpsap1, Prr12, Prr23a2, Prr30, Prrc2a, Prrc2c, Prss42, Psd3, Pskh1, Psmb1, Psmd11, Psmd5, Psmd8, Psmg3, Psph, Ptbp1, Ptcd3, Ptk2, Ptk2b, Ptma, Ptp4a2, Ptp4a3, Ptpa,
Ptpn14, Ptpn18, Ptpn9, Pus3, Pxmp2, Pygo2, Pyroxd2, R3hdm4, R3hdml, Rab11a, Rab22a, Rab35, Rab8a, Rabep2, Rabgap1, Rabl6, Rac1, Rad50, Rad51d, Raf1, Ralgds, Ranbp1, Ranbp10, Rap1b, Rapgef3,
Rarres1, Rasgef1a, Rasl12, Rasl2-9, Raver1, Rbm14, Rbm33, Rbm42, Rbsn, Rcc1l, Rcor3, Rdh10, Reep6, Ren1, Ren2, Rer1, Rflnb, Rfng, Rfx7, Rfxap, Rgmb, Rgn, Rhcg, Rhob, Rhobtb3,
Rhoc, Rhot2, Rhox2f, RHOX3B, Rhox3c, Rhox3e, Rhox3f, Rhox7a, Ric8b, Rims3, Rims4, Ring1, Rln3, Rmdn3, Rnase11, Rnase13, Rnf114, Rnf138, Zfp36, Rnf144a, Rnf157, Rnf167, Rnf169, Rnf20, Rnf207,
Rnf208, Rnf26, Rnpepl1, Robo2, Rogdi, Ropn1l, Rpl10a, Rpl13a, Rpl14, Rpl15, Rpl26, Rpl27a, Rpl28, Rpl3, Rpl32, Rpl32l, Rpl35a, Rpl36, Rpl7, Rpl7a, Rpp21, Rps10, Rps15, Rps25, Rps28,
Rps3, Rpusd1, Rras2, Rrp15, Rrp8, Rsph6a, Rsph9, Rspo3, Rtn2, Rtn4rl1, Rufy1, Rundc1, Runx1, Runx3, Rusc1, Rxrb, Cabp1, Sack1g, Sall3, Samhd1, Samm50, Samt2, Sars2, Satb1, Sav1,
Sbf1, Sbno1, Scaf4, Scand1, Scmh1, Scn2a, Scn8a, Scrt1, Sdf4, Sec16a, Selenow, Sema3g, Sema4a, Sema6b, Serbp1, Serp2, Serpina3j, Setd3, Setd5, Setd7, Sf3a2, Sf3b4, Sfta2, Sftpa1, Sgcb,
Sgip1, Sgms1, Sh2d1b1, Sh2d7, Sh3bp1, Sh3bp5l, Sh3rf3, She, Shisa7, Shisal2a, Siah1a, Sik3, Sipa1, Sipa1l2, Ski, Skil, Skor1, Slain2, Slc12a5, Slc13a3, Slc13a5, Slc15a4, Slc15a5, Slc17a7, Slc19a1,
Slc22a19, Slc23a1, Slc25a1, Slc25a11, Slc25a15, Slc25a2, Slc25a22, Slc25a33, Slc25a39, Slc25a43, Slc25a47, Slc27a3, Slc27a5, Slc2a10, Slc2a5, Slc35a1, Slc38a9, Slc45a4, Slc4a8, Slc50a1, Slc52a2, Slc5a10, Slc66a2, Slc6a8, Slc7a10,
Slc7a6os, Slf2, Slirp, Slpi, Slx1b, Smad5, Smarca2, Smarcd3, Smg7, Smim14, Smim20, Smim5, Smndc1, Smoc1, Snapc4, Snapin, Sned1, Snu13, Snx32, Snx5, Sox18, Sox8, Sp1, Sp3, Spaca4,
Spata22, Spc24, Specc1, Speg, Spg7, Sphk2, Spink4, Spmap2, Spock2, Sppl2b, Spry2, Spsb1, Spsb3, Srf, Srm, Srp68, Srrt, Srsf11, Srsf3, Ss18, Ssbp4, Ssc4d, Ssr1, Ssr4, Sstr5,
St8sia2, Stac3, Stambp, Stk32c, Stk40, Stkld1, Stra6, Strip1, Strn3, Stt3a, Stub1, Stum, Stx2, Sub1, Sucla2, Sult5a1, Sumo1, Supt5, Surf1, Surf4, Suv39h1, Sycp1, Syne1, Syne2, Sypl1,
Syt15, Szt2, T2, Taf10, Taf3, Taf4, Tafa3, Tamalin, Tap1, Tapt1, Tarbp1, Tas1r2, Tas2r126, Tax1bp3, Tbc1d14, Tbc1d22a, Tbp, Tbrg4, Tbx4, Tcf20, Tcp11, Tdp1, Telo2, Terf2ip, Tesmin,
Tex35, Tfap2e, Tgfb1i1, Tgfbr3, Tgfbr3l, Tgif2, Tha1, Thap3, Thap4, Thnsl2, Timcc, Timm50, Timm8a2, Tjp2, Tlk1, Tlx2, Tm6sf2, Tmem114, Tmem116, Tmem127, Tmem131, Tmem132a, Tmem135, Tmem150b, Tmem176a,
Tmem178, Tmem185b, Tmem200b, Tmem204, Tmem208, Tmem214, Tmem217, Tmem238, Tmem239, Tmem260, Tmem269, Tmem54, Tmem62, Tmem82, Tmprss4, Tnfrsf13c, Tnfrsf1a, Tnfsf12, Tnnt2, Tnrc6b, Tns3, Tob2, Tomm70a, Tonsl, Tor1a,
Tor1aip1, Tor1aip2, Tpbgl, Tpd52l1, Tpgs2, Tpm1, Tprn, Traip, Trappc10, Trappc2b, Trem2, Treml1, Trex1, Trim17, Trim42, Trim47, Trim60, Trim61, Trim67, Trim8, Trir, Trit1, Trmt1, Trmt44, Trp73,
Trpc4ap, Tsc22d1, Tsen15, Tshz1, Tsnax, Tsnaxip1, Tspan31, Tsr1, Tssk1, Tssk3, Tssk6, Ttbk2, Ttc13, Ttc39a, Ttc6, Ttc7b, Ttf1, Ttll3, Ttyh1, Tub, Tusc3, Tvp23a, Twsg1, Txndc11, Txndc15,
Txndc16, Txnl4b, Tyrobp, Ube2c, Ube2j2, Ube2ql1, Ube3b, Ube4b, Ubfd1, Ubiad1, Ubn1, Ubr3, Ubr7, Ubtf, Ubxn11, Ubxn6, Ubxn7, Ucp1, Ugt1a1, Ugt8a, Ulk4, Unc119, Unc119b, Unc13d, Unc5c,
Unc93a, Unc93a2, Uqcc2, Uqcrh, Usf2, Ushbp1, Usp11, Usp19, Usp29, Usp34, Usp35, Usp46, Vac14, Vcpkmt, Vdac3, Vil1, Vkorc1, Vkorc1l1, Vldlr, Vmn1r191, Vmn1r55, Vps13b, Vps16, Vps26b, Vps72,
Vwa7, Wapl, Washc4, Wdhd1, Wdr18, Wdr33, Wdr38, Wdr53, Wdr59, Wfs1, Whr1, Wipf1, Wipi2, Wnk1, Wnk4, Wnt1, Wnt3, Wnt6, Wnt9a, Wrnip1, Wsb2, Xbp1, Xkr6, Xkr7, Xpo4,
Yaf2, Ybx2, Yipf3, Yrdc, Ywhag, Zar1, Zbtb17, Zbtb45, Zc2hc1a, Zc3h12c, Zc3h4, Zcchc14, Zcwpw1, Zdhhc4, Zdhhc7, Zdhhc8, Zfp109, Zfp112, Zfp160, Zfp24, Zfp280d, Zfp326, Zfp408, Zfp426, Zfp444,
Zfp507, Zfp598, Zfp619, Zfp623, Zfp647, Zfp697, Zfp777, Zfp82, Zfp846, Zfp9, Zfp92, Zfp956, Zfp997, Zfpm2, Zfr2, Zfta, Zhx1, Zmym2, Zmym5, Znf41-ps, Sp2, Zrsr2-ps1, Zscan25, Zw10, Zzz3
